# enoyl-CoA hydratase activity

Organism: Dictyostelium discoideum
Source: Gene Ontology annotations
Aspect: molecular function
Evidence codes: IBA biological aspect of ancestor; IEA electronic annotation; ISS sequence or structural similarity

Catalysis of the reaction: a 3-hydroxy-fatty acyl-CoA = a enoyl-CoA + H2O. This reaction usually occurs in the reverse direction, leading to the reduction of the double bound of enoyl-CoA in position 2 or 3. Specific reactions catalyzed include: a 4-saturated-(3S)-3-hydroxyacyl-CoA = a (3E)-enoyl-CoA + H2O and a (3S)-3-hydroxyacyl-CoA = a (2E)-enoyl-CoA + H2O.

Genes annotated directly (5):
- auh (enoyl-CoA hydratase/isomerase domain-containing protein): enables, ISS; IBA
- DDB_G0293354 (enoyl Coenzyme A hydratase, cytosolic): enables, IEA
- echs1 (enoyl Coenzyme A hydratase, mitochondrial): enables, IEA; ISS
- mfeA (hypothetical protein): enables, IBA
- mfeB (hypothetical protein): enables, IEA

Further genes annotated to more specific terms (3):
DDB_G0278683, DDB_G0278113, DDB_G0294627

Identifier: GO:0004300
Synonyms: 3-hydroxy-fatty acyl-CoA dehydratase; 3-hydroxyacyl-CoA dehydratase; short-chain enoyl-CoA hydratase activity
Parent terms: is a hydro-lyase activity
Child terms with annotated genes: 3-hydroxyacyl-CoA dehydratase activity (5); 3-hydroxypropionyl-CoA dehydratase activity (1)
